microRNA set: molybdenum incorporation into molybdenum-molybdopterin complex (GO:0018315)
Species: Homo sapiens
Database: miEAA, GO Annotations indirect mature

microRNAs (2):
hsa-let-7b-5p, hsa-miR-375-3p
